Organism: Homo sapiens
Source: miEAA, NPInter mature

microRNAs (73):
- hsa-miR-106a-3p
- hsa-miR-106b-3p
- hsa-miR-1298-5p
- hsa-miR-130a-3p
- hsa-miR-130b-3p
- hsa-miR-142-3p
- hsa-miR-143-3p
- hsa-miR-181b-3p
- hsa-miR-185-3p
- hsa-miR-193b-3p
- hsa-miR-200b-5p
- hsa-miR-200c-3p
- hsa-miR-208a-3p
- hsa-miR-208b-3p
- hsa-miR-20b-3p
- hsa-miR-214-5p
- hsa-miR-219a-5p
- hsa-miR-223-3p
- hsa-miR-27b-3p
- hsa-miR-296-3p
- hsa-miR-301a-3p
- hsa-miR-301b-3p
- hsa-miR-302a-3p
- hsa-miR-302b-3p
- hsa-miR-302d-3p
- hsa-miR-302e
- hsa-miR-320b
- hsa-miR-320c
- hsa-miR-320d
- hsa-miR-335-3p
- hsa-miR-340-5p
- hsa-miR-3666
- hsa-miR-367-3p
- hsa-miR-372-3p
- hsa-miR-373-3p
- hsa-miR-374a-3p
- hsa-miR-374b-3p
- hsa-miR-374c-5p
- hsa-miR-378a-5p
- hsa-miR-378b
- hsa-miR-378c
- hsa-miR-378d
- hsa-miR-378e
- hsa-miR-378f
- hsa-miR-378h
- hsa-miR-378i
- hsa-miR-409-5p
- hsa-miR-410-3p
- hsa-miR-422a
- hsa-miR-4262
- hsa-miR-429
- hsa-miR-4295
- hsa-miR-452-3p
- hsa-miR-454-3p
- hsa-miR-4676-3p
- hsa-miR-4770
- hsa-miR-4782-5p
- hsa-miR-499a-3p
- hsa-miR-519d-3p
- hsa-miR-520a-5p
- hsa-miR-520b-3p
- hsa-miR-520c-3p
- hsa-miR-520d-5p
- hsa-miR-520e-3p
- hsa-miR-526b-3p
- hsa-miR-5590-3p
- hsa-miR-6088
- hsa-miR-613
- hsa-miR-655-3p
- hsa-miR-758-3p
- hsa-miR-877-3p
- hsa-miR-892c-3p
- hsa-miR-93-3p

microRNA set: NONHSAG047500
